Serine Racemase (SRR)
Therapeutic Target Database, literature-reported target

Gene: SRR
Synonyms: L-serine dehydratase; L-serine ammonia-lyase; D-serine dehydratase; D-serine ammonia-lyase
Class: Racemases and epimerase
EC number: EC 5.1.1.18
Function: D-serine is a key coagonist with glutamate at NMDA receptors. Has dehydratase activity towards both L-serine and D-serine. Catalyzes the synthesis of D-serine from L-serine.

Drugs by highest clinical status
Investigative: Malonic acid (inhibitor); L-erythro-3-hydroxyaspartate (inhibitor)
